heat acclimation
Caenorhabditis elegans, Gene Ontology annotations

Any process that increases heat tolerance of an organism in response to high temperatures.

Identifier: GO:0010286
Parent terms: is a response to heat
Child terms with annotated genes: cellular heat acclimation (1)
Aspect: biological process
Evidence codes: IDA direct assay; IGI genetic interaction; IMP mutant phenotype

Genes annotated directly (11):
- daf-12 (Nuclear hormone receptor HR3;Nuclear hormone receptor family member daf-12): involved in, IGI with zmp-2 PMID:24957743
- daf-16 (Forkhead box protein O): involved in, IGI with daf-2 PMID:21531333
- daf-2 (Insulin-like receptor subunit beta;Protein kinase domain-containing protein;receptor protein-tyrosine kinase): involved in, IGI with daf-16, prmt-1 PMID:21531333; IMP PMID:21531333
- gst-10 (Glutathione S-transferase P 10;glutathione transferase): involved in, IMP PMID:16164425
- hif-1 (Hypoxia-inducible factor 1;PAS domain-containing protein): involved in, IMP PMID:12686697
- ocr-1 (ANK_REP_REGION domain-containing protein;Ion transport domain-containing protein): involved in, IDA PMID:33122746; IGI with ocr-2, osm-9 PMID:33122746
- ocr-2 (Ion transport domain-containing protein): involved in, IDA PMID:33122746; IGI with ocr-1, osm-9 PMID:33122746; IGI with osm-9 PMID:33122746; IMP PMID:33122746
- par-5 (14-3-3 domain-containing protein;14-3-3-like protein 1): involved in, IGI with zmp-2 PMID:24957743; IMP PMID:24957743
- prdx-2 (Peroxiredoxin prdx-2): involved in, IMP PMID:19064914
- prmt-1 (Protein arginine N-methyltransferase 1): involved in, IGI with daf-2 PMID:21531333
- zmp-2 (Matrix metalloproteinase-B): involved in, IGI with daf-12 PMID:24957743; IGI with daf-9 PMID:24957743; IGI with par-5 PMID:24957743; IMP PMID:24957743

Further genes annotated to more specific terms (1):
hsb-1
